Organism: Homo sapiens
Source: TransmiR v3, ChIP-seq

Level 1: binding at a predicted promoter (1):
hsa-mir-12136

Transcription factor: OSR1 (odd-skipped related transcription factor 1)
